# multicellular organism growth

Organism: Homo sapiens
Source: Harmonizome dataset GO Biological Process Annotations 2015
Set type: biological process

The increase in size or mass of an entire multicellular organism, as opposed to cell growth. (Gene Ontology, GO_0035264)

Genes (78):
TNKS2, PCNT, NCOA3, CTC1, SIK3, RARA, SLITRK6, STK40, RARB, GNAS, APBA1, TCF7L2, FLVCR1, KAT2A, WDTC1, TAL2, APBA2, PPP1R13L, SLC12A5, TP53, FKBP8, GRHL2, PLEKHA1, GIGYF2, ADD1,
ARID5B, CLIC4, FGFR2, RMI1, NDUFS6, PEG3, PLAG1, ICMT, SLC1A2, HHEX, XRCC2, ERCC2, CDC42, CCM2, STIL, HELT, CDKN1C, XPA, G6PC1, HEG1, ETNK2, TNS2, PKDCC, SP2, SLC12A2,
WWTR1, IGF1, SLC25A25, ANKRD11, RC3H2, ERCC6, GPD2, SMO, DHCR7, IHH, KDM6A, PDE4D, ZFP36L1, DICER1, SPTBN2, DUOX2, ATF5, UNC79, EN1, WDR48, ERCC1, SLITRK1, TTC8, RARG, KLF2,
CELA1, RBBP6, HOXA5

Link: http://amigo.geneontology.org/amigo/term/GO:0035264
